Organism: Saccharomyces cerevisiae S288C
Source: Alliance of Genome Resources disease annotations
Evidence codes: IEA electronic annotation

Associated genes (6):
- CSE4 (centromeric DNA-binding histone H3-like protein CSE4): implicated via orthology, IEA based on CENPA (Hsa)
- PTP1 (tyrosine protein phosphatase PTP1): implicated via orthology, IEA based on PTPN22 (Hsa)
- IDP1 (isocitrate dehydrogenase (NADP(+)) IDP1): implicated via orthology, IEA based on IDH1 (Hsa)
- IDP3 (isocitrate dehydrogenase (NADP(+)) IDP3): implicated via orthology, IEA based on IDH1 (Hsa)
- PLC1 (phosphatidylinositol phospholipase C): implicated via orthology, IEA based on PLCG1 (Hsa)
- IDP2 (isocitrate dehydrogenase (NADP(+)) IDP2): implicated via orthology, IEA based on IDH1 (Hsa)

Further genes annotated to more specific terms (164):
SSA3, MRL1, ECM14, SMD3, NSR1, ALD5, UTP4, JHD2, HXK2, POL4, ERG24, FRE5, MPH1, HMS1, LEU5, NMA111, NAT2, KSS1, ALD6, LCB2, MLC1, ALA1, FMP30, RNH202, SOD1,
SOD2, FMS1, HMX1, CDC21, PRE3, ABF2, MHT1, SSA4, ECO1, RPS6A, SSE2, OST3, PDI1, CDC55, PDC2, GLR1, NSP1, SUB2, ECM5, OGG1, GZF3, FPS1, LAS17, RNH201, ULP1,
RPL12B, NOP13, YHC1, GSP2, SNP1, FUS3, SIR2, TIS11, FRE8, TDH1, MET13, HRD1, RPL12A, ATG8, VPS1, PMR1, MLH2, HOS2, HSP60, ALD3, YVC1, SMD1, HAM1, UBA1, GSP1,
GIS1, STE6, CTS2, RPL14B, SSE1, YPR003C, CTH1, IRE1, APS1, GCN5, PEP4, ALD4, NPP2, SNT1, ARC15, RPH1, DGA1, TYE7, AIM14, RNH203, SMD2, SME1, BNI4, YCF1, HSC82,
COP1, NHP6A, MIP1, TDH2, OST6, ACT1, FOX2, NPP1, AQY3, EUG1, PMC1, TEF2, PHO8, CTT1, PTP3, GTT2, LTE1, SPT15, SSC1, CCC2, MYG1, PKC1, ATP6, CTA1, LTP1,
ARC19, MYO1, HXK1, VPS30, MET12, FKH1, RHO1, TOP2, GAT1, GGA2, FOL2, CAK1, SSA2, BPT1, HOG1, SMF2, YPK3, AQY1, ECM10, SMF3, KAR2, BEM1, SSA1, MIF2, SMB1,
ALD2, FPR1, TEF1, RPS6B, HST1, SMF1, BCK1, ZWF1, TDH3, RPD3, HSP82, CAT2, RPL14A, ARC35

Disease: autoimmune disease
An immune system disease that is an overactive immune response of the body against substances and tissues normally present in the body resulting from an abnormal functioning of the immune system that results in the production of antibodies or T cell directed against the host tissues.
Identifier: DOID:417
Synonyms: autoimmune diseases; autoimmune hypersensitivity disease; hypersensitivity reaction type II disease
Parent terms: is a immune system disease
Child terms with annotated genes: autoimmune disease of endocrine system (38); autoimmune disease of exocrine system (3); autoimmune disease of gastrointestinal tract (30); autoimmune disease of musculoskeletal system (101); autoimmune disease of urogenital tract (2); autoimmune disease of blood (1); autoimmune disease of cardiovascular system (18); immunodeficiency 85 (1); X-linked immunodeficiency with magnesium defect, Epstein-Barr virus infection, and neoplasia (2); VEXAS syndrome (1); autoimmune interstitial lung, joint, and kidney disease (1); membranous glomerulonephritis (2); Addison's disease (1); IgA glomerulonephritis (2); autoimmune disease of the nervous system (29); autoimmune lymphoproliferative syndrome (1)
